# appendicular skeleton (part 1 of 2)

Organism: Mus musculus
Source: Alliance of Genome Resources curated wild-type expression
Aspect: anatomical structure
Further genes annotated only to more specific terms: 1303

Genes expressed here (712):
- 9130024F11Rik: (TS22, RNA in situ) PMID:14681479; (TS22, RNA in situ) PMID:17953485
- Aadac: (TS22, RNA in situ) PMID:14681479
- Aass: (TS22, RNA in situ) PMID:14681479
- Abcc4 (ATP-binding cassette, sub-family C member 4): (TS22, RNA in situ) PMID:14681479
- Abcf2: (TS22, RNA in situ) PMID:14681479
- Abracl: (TS22, RNA in situ) PMID:14681479
- Acad9: (TS22, RNA in situ) PMID:14681479
- Acadm: (TS22, RNA in situ) PMID:14681479
- Acat2: (TS22, RNA in situ) PMID:14681479
- Acly: (TS22, RNA in situ) PMID:14681479
- Aco1: (TS22, RNA in situ) PMID:14681479
- Aco2: (TS22, RNA in situ) PMID:14681479
- Acox1: (TS22, RNA in situ) PMID:14681479
- Acp5: (TS22, RNA in situ) PMID:14681479
- Acsbg1: (TS22, RNA in situ) PMID:14681479
- Acsl1: (TS22, RNA in situ) PMID:14681479
- Acsl5: (TS22, RNA in situ) PMID:14681479
- Acss1: (TS22, RNA in situ) PMID:14681479
- Actc1: (TS22, RNA in situ) PMID:14681479
- Actr10: (TS22, RNA in situ) PMID:14681479
- Adar: (TS22, RNA in situ) PMID:14681479
- Adarb2: (TS22, RNA in situ) PMID:14681479
- Adat1: (TS22, RNA in situ) PMID:14681479
- Adcy3: (TS22, RNA in situ) PMID:14681479
- Adcy5: (TS22, RNA in situ) PMID:14681479
- Adcy9: (TS22, RNA in situ) PMID:14681479
- Adh7: (TS22, RNA in situ) PMID:14681479
- Aff4: (TS22, RNA in situ) PMID:14681479
- Aire: (TS22, RNA in situ) PMID:14681479
- Ak1 (adenylate kinase 1): (TS22, RNA in situ) PMID:14681479
- Ak2: (TS22, RNA in situ) PMID:14681479
- Ak4: (TS22, RNA in situ) PMID:14681479
- Akap8: (TS22, RNA in situ) PMID:14681479
- Aldh18a1: (TS22, RNA in situ) PMID:14681479
- Aldh1a2: (TS22, RNA in situ) PMID:14681479
- Aldh1a3: (TS22, RNA in situ) PMID:14681479
- Aldh7a1: (TS22, RNA in situ) PMID:14681479
- Aldoa: (TS22, RNA in situ) PMID:14681479; (TS22, RNA in situ) PMID:17626619
- Aldoc: (TS22, RNA in situ) PMID:14681479
- Alpl: (TS22, RNA in situ) PMID:14681479
- Alx3: (TS22, RNA in situ) PMID:14681479
- Alx4: (TS22, RNA in situ) PMID:14681479
- Ano1: (TS22, RNA in situ) PMID:14681479
- Anp32a: (TS22, RNA in situ) PMID:14681479
- Anpep (alanyl aminopeptidase, membrane): (TS22, RNA in situ) PMID:14681479
- Ap2b1: (TS22, RNA in situ) PMID:14681479
- Apba2: (TS22, RNA in situ) PMID:14681479
- Apobec3: (TS22, RNA in situ) PMID:14681479
- Apoe: (TS22, RNA in situ) PMID:14681479
- App: (TS22, RNA in situ) PMID:14681479
- Aprt: (TS22, RNA in situ) PMID:14681479
- Arf3: (TS22, RNA in situ) PMID:14681479
- Arg2: (TS22, RNA in situ) PMID:14681479
- Arx: (TS22, RNA in situ) PMID:17953485; (TS22, RNA in situ) PMID:14681479
- Asb4: (TS22, RNA in situ) PMID:14681479
- Ascl2: (TS22, RNA in situ) PMID:14681479
- Asl: (TS22, RNA in situ) PMID:14681479
- Atp5f1d: (TS22, RNA in situ) PMID:14681479
- Atp5pf: (TS22, RNA in situ) PMID:14681479
- Atp6v0a1 (ATPase, H+ transporting, lysosomal V0 subunit A1): (TS22, RNA in situ) PMID:14681479
- Atp6v0a2: (TS22, RNA in situ) PMID:14681479
- Atp6v0a4: (TS22, RNA in situ) PMID:14681479
- Atp6v0c: (TS22, RNA in situ) PMID:14681479
- Atp6v0d2: (TS22, RNA in situ) PMID:14681479
- Auts2: (TS22, RNA in situ) PMID:14681479
- Avp (arginine vasopressin): (TS22, RNA in situ) PMID:17953485; (TS22, RNA in situ) PMID:14681479
- Azin2: (TS22, RNA in situ) PMID:14681479
- B3galt2: (TS22, RNA in situ) PMID:14681479
- Bace2: (TS22, RNA in situ) PMID:14681479
- Bach1: (TS22, RNA in situ) PMID:14681479
- Bambi: (TS22, RNA in situ) PMID:14681479
- Bcan: (TS22, RNA in situ) PMID:17953485; (TS22, RNA in situ) PMID:14681479
- Bcat2: (TS22, RNA in situ) PMID:14681479
- Bckdha: (TS22, RNA in situ) PMID:14681479
- Bdh1: (TS22, RNA in situ) PMID:14681479
- Bhlhe22: (TS22, RNA in situ) PMID:14681479
- Brwd1: (TS22, RNA in situ) PMID:14681479
- Btg3: (TS22, RNA in situ) PMID:14681479
- Ca1: (TS22, RNA in situ) PMID:14681479
- Ca11: (TS22, RNA in situ) PMID:14681479
- Ca12: (TS22, RNA in situ) PMID:14681479
- Ca15: (TS22, RNA in situ) PMID:14681479
- Ca2: (TS22, RNA in situ) PMID:14681479
- Ca3: (TS22, RNA in situ) PMID:14681479
- Ca8: (TS22, RNA in situ) PMID:14681479
- Calcb: (TS22, RNA in situ) PMID:14681479
- Calm1: (TS22, RNA in situ) PMID:14681479
- Cbfb: (TS22, RNA in situ) PMID:14681479
- Cbr1: (TS22, RNA in situ) PMID:14681479
- Cbr3: (TS22, RNA in situ) PMID:14681479
- Ccn1: (TS22, RNA in situ) PMID:14681479
- Ccnd2 (cyclin D2): (TS22, RNA in situ) PMID:14681479
- Ccnl2: (TS22, RNA in situ) PMID:14681479
- Cda (cytidine deaminase): (TS22, RNA in situ) PMID:14681479
- Cdc14a: (TS22, RNA in situ) PMID:14681479
- Cdca7: (TS22, RNA in situ) PMID:14681479
- Cdh11: (TS22, RNA in situ) PMID:14681479
- Cdh13: (TS22, RNA in situ) PMID:14681479; (TS22, RNA in situ) PMID:17953485
- Cdh19: (TS22, RNA in situ) PMID:14681479
- Cdh2: (TS22, RNA in situ) PMID:14681479
- Cdh20: (TS22, RNA in situ) PMID:14681479
- Cdh3: (TS22, RNA in situ) PMID:14681479
- Cdh4: (TS22, RNA in situ) PMID:14681479
- Cdh6 (cadherin 6): (TS22, RNA in situ) PMID:14681479
- Cdk14: (TS22, RNA in situ) PMID:14681479
- Cdk4 (cyclin dependent kinase 4): (TS22, RNA in situ) PMID:14681479
- Cdk5: (TS22, RNA in situ) PMID:14681479
- Cdkn1a: (TS22, RNA in situ) PMID:14681479
- Cdkn1c: (TS22, RNA in situ) PMID:14681479
- Cdo1 (cysteine dioxygenase 1, cytosolic): (TS22, RNA in situ) PMID:14681479
- Cer1: (TS22, RNA in situ) PMID:17953485; (TS22, RNA in situ) PMID:14681479
- Cerk: (TS22, RNA in situ) PMID:14681479
- Cert1: (TS22, RNA in situ) PMID:14681479
- Chi3l1: (TS22, RNA in situ) PMID:14681479
- Chrd (chordin): (TS22, RNA in situ) PMID:14681479
- Chrnb2: (TS22, RNA in situ) PMID:14681479
- Chst11: (TS22, RNA in situ) PMID:14681479
- Chst15: (TS22, RNA in situ) PMID:14681479
- Chst5: (TS22, RNA in situ) PMID:14681479
- Cited2: (TS22, RNA in situ) PMID:14681479
- Ckmt1: (TS22, RNA in situ) PMID:14681479
- Clock (clock circadian regulator): (TS22, RNA in situ) PMID:14681479
- Clybl: (TS22, RNA in situ) PMID:14681479
- Cmas: (TS22, RNA in situ) PMID:14681479
- Cnih1: (TS22, RNA in situ) PMID:14681479
- Cnih2: (TS22, RNA in situ) PMID:14681479
- Cnih3 (cornichon family AMPA receptor auxiliary protein 3): (TS22, RNA in situ) PMID:14681479
- Cnot6: (TS22, RNA in situ) PMID:14681479
- Col24a1: (TS23, RNA in situ) PMID:12874293; (TS22, RNA in situ) PMID:12874293; 1 more
- Col4a1: (TS22, RNA in situ) PMID:14681479
- Comt: (TS22, RNA in situ) PMID:14681479
- Copg1 (coatomer protein complex, subunit gamma 1): (TS22, RNA in situ) PMID:14681479
- Coq7: (TS22, RNA in situ) PMID:14681479
- Cox5b: (TS22, RNA in situ) PMID:14681479
- Cox5b-ps: (TS22, RNA in situ) PMID:14681479
- Cpb2: (TS22, RNA in situ) PMID:14681479
- Cpd: (TS22, RNA in situ) PMID:14681479
- Cpe (carboxypeptidase E): (TS22, RNA in situ) PMID:14681479
- Cpt2: (TS22, RNA in situ) PMID:14681479
- Cpxm1: (TS22, RNA in situ) PMID:14681479
- Cpz: (TS22, RNA in situ) PMID:14681479
- Crat: (TS22, RNA in situ) PMID:14681479
- Crls1: (TS22, RNA in situ) PMID:14681479
- Cs: (TS22, RNA in situ) PMID:14681479
- Csl: (TS22, RNA in situ) PMID:14681479
- Csrp1: (TS22, RNA in situ) PMID:14681479
- Cstb: (TS22, RNA in situ) PMID:14681479
- Cth: (TS22, RNA in situ) PMID:14681479
- Ctnnb1: (TS22, RNA in situ) PMID:14681479
- Cux1: (TS22, RNA in situ) PMID:14681479
- Cyp26b1: (TS22, RNA in situ) PMID:14681479
- D16Ertd472e: (TS22, RNA in situ) PMID:14681479
- Dad1: (TS22, RNA in situ) PMID:14681479
- Dars1: (TS22, RNA in situ) PMID:14681479
- Dazap1: (TS22, RNA in situ) PMID:14681479
- Ddah2: (TS22, RNA in situ) PMID:14681479
- Ddx3x: (TS22, RNA in situ) PMID:14681479
- Ddx5: (TS22, RNA in situ) PMID:14681479
- Dgat2: (TS22, RNA in situ) PMID:14681479
- Dgkg: (TS22, RNA in situ) PMID:14681479
- Dip2a (disco interacting protein 2 homolog A): (TS22, RNA in situ) PMID:14681479
- Dkk1: (TS22, RNA in situ) PMID:14681479
- Dkk3: (TS22, RNA in situ) PMID:14681479
- Dkk4: (TS22, RNA in situ) PMID:14681479
- Dld: (TS22, RNA in situ) PMID:14681479
- Dlx3 (distal-less homeobox 3): (TS22, RNA in situ) PMID:14681479
- Dlx5: (TS22, RNA in situ) PMID:14681479
- Dlx6 (distal-less homeobox 6): (TS22, RNA in situ) PMID:14681479
- Dmbx1: (TS22, RNA in situ) PMID:14681479
- Dnajb9: (TS22, RNA in situ) PMID:14681479
- Dnmt3l: (TS22, RNA in situ) PMID:14681479
- Dpysl4: (TS22, RNA in situ) PMID:14681479
- Dusp1: (TS22, RNA in situ) PMID:14681479
- Dusp14: (TS22, RNA in situ) PMID:14681479
- Dusp7: (TS22, RNA in situ) PMID:14681479
- Dusp9: (TS22, RNA in situ) PMID:14681479
- E2f3: (TS22, RNA in situ) PMID:14681479
- E2f4: (TS22, RNA in situ) PMID:14681479
- E2f6 (E2F transcription factor 6): (TS22, RNA in situ) PMID:14681479
- Efna1: (TS22, RNA in situ) PMID:14681479
- Efna3: (TS22, RNA in situ) PMID:14681479
- Efna5: (TS22, RNA in situ) PMID:14681479
- Ehmt2: (TS22, RNA in situ) PMID:14681479
- Elf4: (TS22, RNA in situ) PMID:14681479
- Elk1: (TS22, RNA in situ) PMID:14681479
- Elk3: (TS22, RNA in situ) PMID:14681479
- Elovl6: (TS22, RNA in situ) PMID:14681479
- Enc1: (TS22, RNA in situ) PMID:14681479
- Eno1: (TS22, RNA in situ) PMID:14681479
- Eno2: (TS22, RNA in situ) PMID:14681479
- Eno3: (TS22, RNA in situ) PMID:14681479
- Entpd3: (TS22, RNA in situ) PMID:14681479
- Entpd6 (ectonucleoside triphosphate diphosphohydrolase 6): (TS22, RNA in situ) PMID:14681479
- Epcam: (TS22, RNA in situ) PMID:14681479
- Epha3: (TS22, RNA in situ) PMID:14681479
- Ephb2: (TS22, RNA in situ) PMID:14681479
- Eps8l3 (EPS8-like 3): (TS22, RNA in situ) PMID:14681479
- Erg: (TS22, RNA in situ) PMID:14681479
- Esco2: (TS22, RNA in situ) PMID:14681479
- Esr1: (TS22, RNA in situ) PMID:14681479
- Etfdh: (TS22, RNA in situ) PMID:14681479
- Ets2: (TS22, RNA in situ) PMID:14681479
- Etv1: (TS23, RNA in situ) PMID:9285689
- Etv4: (TS23, RNA in situ) PMID:9285689
- Etv5: (TS23, RNA in situ) PMID:9285689
- Etv6: (TS22, RNA in situ) PMID:14681479
- Eva1c: (TS22, RNA in situ) PMID:14681479
- Extl1: (TS22, RNA in situ) PMID:14681479
- Ezr: (TS22, RNA in situ) PMID:14681479
- Fabp3: (TS22, RNA in situ) PMID:14681479
- Fah: (TS22, RNA in situ) PMID:14681479
- Fancc: (TS22, RNA in situ) PMID:8789444
- Fasn: (TS22, RNA in situ) PMID:14681479
- Fgf1: (TS22, RNA in situ) PMID:14681479
- Fgf10: (TS22, RNA in situ) PMID:16123981
- Fgf12 (fibroblast growth factor 12): (TS22, RNA in situ) PMID:14681479
- Fgf14: (TS22, RNA in situ) PMID:17953485; (TS22, RNA in situ) PMID:14681479
- Fgf18: (TS22, RNA in situ) PMID:16123981; (TS22, RNA in situ) PMID:14681479
- Fgf2: (TS22, RNA in situ) PMID:14681479; (TS22, RNA in situ) PMID:16123981
- Fgf20: (TS22, RNA in situ) PMID:14681479
- Fgf21: (TS22, RNA in situ) PMID:14681479
- Fgf5: (TS22, RNA in situ) PMID:14681479
- Fgf7: (TS22, RNA in situ) PMID:14681479
- Fgf9: (TS22, RNA in situ) PMID:14681479
- Fgfr2 (fibroblast growth factor receptor 2): (TS22, RNA in situ) PMID:16123981; (TS22, RNA in situ) PMID:14681479
- Fgfr3: (TS22, RNA in situ) PMID:14681479
- Fgfr4 (fibroblast growth factor receptor 4): (TS22, RNA in situ) PMID:14681479
- Fhl1: (TS22, RNA in situ) PMID:14681479
- Flot1: (TS22, RNA in situ) PMID:14681479
- Folr1: (TS22, RNA in situ) PMID:14681479
- Foxd1: (TS22, RNA in situ) PMID:14681479
- Foxd3: (TS22, RNA in situ) PMID:14681479
- Foxl1: (TS22, RNA in situ) PMID:14681479
- Frzb: (TS22, RNA in situ) PMID:14681479
- Fyn: (TS22, RNA in situ) PMID:14681479
- Fzd10: (TS22, RNA in situ) PMID:14681479
- Fzd4: (TS22, RNA in situ) PMID:14681479
- Fzd6: (TS22, RNA in situ) PMID:14681479
- Fzd7: (TS22, RNA in situ) PMID:14681479
- G3bp1: (TS22, RNA in situ) PMID:14681479
- Gabpa: (TS22, RNA in situ) PMID:14681479
- Gabrb2: (TS22, RNA in situ) PMID:14681479; (TS22, RNA in situ) PMID:17953485
- Gabre: (TS22, RNA in situ) PMID:14681479
- Gadd45g: (TS22, RNA in situ) PMID:14681479
- Gale: (TS22, RNA in situ) PMID:14681479
- Galk1: (TS22, RNA in situ) PMID:14681479
- Galnt17: (TS22, RNA in situ) PMID:14681479
- Gapdh: (TS22, RNA in situ) PMID:14681479
- Gart: (TS22, RNA in situ) PMID:14681479
- Gata1: (TS22, RNA in situ) PMID:14681479
- Gata3: (TS22, RNA in situ) PMID:14681479
- Gbp2: (TS22, RNA in situ) PMID:14681479
- Gcat: (TS22, RNA in situ) PMID:14681479
- Gck: (TS22, RNA in situ) PMID:14681479
- Gcnt1: (TS22, RNA in situ) PMID:14681479
- Gdi2: (TS22, RNA in situ) PMID:14681479
- Gfap: (TS22, RNA in situ) PMID:14681479
- Ghrl: (TS22, RNA in situ) PMID:14681479
- Gins1: (TS22, RNA in situ) PMID:14681479
- Glrb: (TS22, RNA in situ) PMID:14681479
- Gls2: (TS22, RNA in situ) PMID:14681479
- Glul: (TS22, RNA in situ) PMID:14681479
- Gmds: (TS22, RNA in situ) PMID:14681479
- Gmppb: (TS22, RNA in situ) PMID:14681479
- Gne: (TS22, RNA in situ) PMID:14681479
- Gnmt (glycine N-methyltransferase): (TS22, RNA in situ) PMID:14681479
- Got1: (TS22, RNA in situ) PMID:14681479
- Gpam: (TS22, RNA in situ) PMID:14681479
- Gpd2 (glycerol phosphate dehydrogenase 2, mitochondrial): (TS22, RNA in situ) PMID:14681479
- Gpi1: (TS22, RNA in situ) PMID:14681479
- Gpr101: (TS22, RNA in situ) PMID:14681479
- Gpr88: (TS22, RNA in situ) PMID:14681479
- Gpt: (TS22, RNA in situ) PMID:14681479
- Gpx3: (TS22, RNA in situ) PMID:14681479
- Gpx6: (TS22, RNA in situ) PMID:14681479
- Gpx7 (glutathione peroxidase 7): (TS22, RNA in situ) PMID:14681479
- Gria1: (TS22, RNA in situ) PMID:17953485; (TS22, RNA in situ) PMID:14681479
- Grin1: (TS22, RNA in situ) PMID:17953485; (TS22, RNA in situ) PMID:14681479
- Grm1: (TS22, RNA in situ) PMID:14681479; (TS22, RNA in situ) PMID:17953485
- Gsc: (TS22, RNA in situ) PMID:9566956; (TS22, RNA in situ) PMID:14681479
- Gsn (gelsolin): (TS22, RNA in situ) PMID:14681479
- Gsta1: (TS22, RNA in situ) PMID:14681479
- Gsta13: (TS22, RNA in situ) PMID:14681479
- Gsta2: (TS22, RNA in situ) PMID:14681479
- Gsta4: (TS22, RNA in situ) PMID:14681479
- Gstm2: (TS22, RNA in situ) PMID:14681479
- Gstm4: (TS22, RNA in situ) PMID:14681479
- Gsto1 (glutathione S-transferase omega 1): (TS22, RNA in situ) PMID:14681479
- Gsx1: (TS22, RNA in situ) PMID:14681479
- Gucy1a1: (TS22, RNA in situ) PMID:14681479
- Guk1: (TS22, RNA in situ) PMID:14681479
- H2bc4: (TS22, RNA in situ) PMID:14681479
- Hadha: (TS22, RNA in situ) PMID:14681479
- Hagh: (TS22, RNA in situ) PMID:14681479
- Hand1: (TS22, RNA in situ) PMID:14681479
- Hap1: (TS22, RNA in situ) PMID:14681479
- Haus6: (TS22, RNA in situ) PMID:14681479
- Hcrt: (TS22, RNA in situ) PMID:14681479
- Hepacam: (TS22, RNA in situ) PMID:14681479; (TS22, RNA in situ) PMID:17953485
- Hes3: (TS22, RNA in situ) PMID:14681479
- Hes6: (TS22, RNA in situ) PMID:14681479
- Hgd: (TS22, RNA in situ) PMID:14681479
- Hk1: (TS22, RNA in situ) PMID:14681479
- Hk2: (TS22, RNA in situ) PMID:14681479
- Hmgcs1: (TS22, RNA in situ) PMID:14681479
- Hnf1b (HNF1 homeobox B): (TS22, RNA in situ) PMID:14681479
- Hnf4a: (TS22, RNA in situ) PMID:14681479
- Hnrnpdl: (TS22, RNA in situ) PMID:14681479
- Homer1: (TS22, RNA in situ) PMID:14681479
- Hoxa2: (TS22, RNA in situ) PMID:14681479
- Hoxa9: (TS22, RNA in situ) PMID:14681479
- Hpse: (TS22, RNA in situ) PMID:14681479
- Hs3st1: (TS22, RNA in situ) PMID:14681479
- Hs3st2: (TS22, RNA in situ) PMID:14681479
- Hs3st3a1: (TS22, RNA in situ) PMID:14681479
- Hs3st3b1: (TS22, RNA in situ) PMID:14681479
- Hs6st1: (TS22, RNA in situ) PMID:14681479
- Hs6st2: (TS22, RNA in situ) PMID:14681479
- Hsd17b10: (TS22, RNA in situ) PMID:14681479
- Hsf2bp: (TS22, RNA in situ) PMID:14681479
- Hspb7: (TS22, RNA in situ) PMID:14681479
- Hspb8: (TS22, RNA in situ) PMID:14681479
- Icmt (isoprenylcysteine carboxyl methyltransferase): (TS22, RNA in situ) PMID:14681479
- Ide: (TS22, RNA in situ) PMID:14681479
- Idh1: (TS22, RNA in situ) PMID:14681479
- Idh2: (TS22, RNA in situ) PMID:14681479
- Idh3a: (TS22, RNA in situ) PMID:14681479
- Ifngr2: (TS22, RNA in situ) PMID:14681479
- Inmt: (TS22, RNA in situ) PMID:14681479
- Inpp4b: (TS22, RNA in situ) PMID:14681479
- Inpp5j (inositol polyphosphate 5-phosphatase J): (TS22, RNA in situ) PMID:14681479
- Inppl1: (TS22, RNA in situ) PMID:14681479
- Irx1: (TS22, RNA in situ) PMID:14681479
- Irx2: (TS22, RNA in situ) PMID:14681479
- Itsn1: (TS22, RNA in situ) PMID:14681479
- Jam2 (junction adhesion molecule 2): (TS22, RNA in situ) PMID:14681479
- Jarid2: (TS22, RNA in situ) PMID:14681479
- Jun: (TS22, RNA in situ) PMID:14681479
- Kcne2: (TS22, RNA in situ) PMID:14681479
- Kcnj6 (potassium inwardly-rectifying channel, subfamily J, member 6): (TS22, RNA in situ) PMID:17953485; (TS22, RNA in situ) PMID:14681479
- Kcnn4: (TS22, RNA in situ) PMID:14681479
- Kif15: (TS22, RNA in situ) PMID:14681479
- Kif5a (kinesin family member 5A): (TS22, RNA in situ) PMID:14681479
- Kif5b: (TS22, RNA in situ) PMID:14681479
- Kifc1: (TS22, RNA in situ) PMID:14681479
- Kifc5b: (TS22, RNA in situ) PMID:14681479
- Kpna4: (TS22, RNA in situ) PMID:14681479
- Kyat1: (TS22, RNA in situ) PMID:14681479
- Lars1: (TS22, RNA in situ) PMID:14681479
- Lcat: (TS22, RNA in situ) PMID:14681479
- Ldb3: (TS22, RNA in situ) PMID:14681479
- Ldha: (TS22, RNA in situ) PMID:14681479
- Lef1: (TS22, RNA in situ) PMID:14681479
- Lhx3: (TS22, RNA in situ) PMID:14681479
- Lhx4: (TS22, RNA in situ) PMID:14681479
- Lig1: (TS22, RNA in situ) PMID:14681479
- Lmo2: (TS22, RNA in situ) PMID:14681479
- Lpl (lipoprotein lipase): (TS22, RNA in situ) PMID:14681479
- Lrp5 (low density lipoprotein receptor-related protein 5): (TS22, RNA in situ) PMID:14681479
- Lrp6 (low density lipoprotein receptor-related protein 6): (TS22, RNA in situ) PMID:14681479
- Lrrc3: (TS22, RNA in situ) PMID:14681479
- Macroh2a1: (TS22, RNA in situ) PMID:14681479

Identifier: EMAPA:32729
Parent terms: part of skeleton
Child terms with annotated genes: limb skeleton (1255); girdle bone (580); limb bone (1250)
